Organism: Drosophila melanogaster
Source: FlyBase phenotype annotations (phenotypic class, or the anatomical structure affected)

Genes whose perturbation gives this phenotype (7):
- fliI (flightless I): fliI<3> PMID:2113574
- mbl (muscleblind): mbl<E16> PMID:9520330; mbl<E2> PMID:9520330; mbl<E27> PMID:9520330
- Mhc (Myosin heavy chain): Mhc<9> PMID:8114087
- Prm (Paramyosin): Prm<1> PMID:12642615
- sls (sallimus): sls<Ket-14> (embryonic stage) PMID:10629221
- tw (twisted): tw<unspecified> PMID:20644630
- up (upheld): up<whu> PMID:2124273

Phenotype: striated muscle myosin thick filament
